DNA-dependent protein kinase activity (GO:0004677)
Homo sapiens, miEAA, GO Annotations indirect mature

microRNAs (72):
hsa-miR-6759-3p, hsa-miR-940, hsa-miR-4438, hsa-miR-4454, hsa-miR-18a-5p, hsa-miR-8070, hsa-miR-92a-3p, hsa-miR-181a-5p, hsa-miR-106a-5p, hsa-miR-30b-5p, hsa-miR-6893-5p, hsa-miR-181c-5p, hsa-miR-2467-3p, hsa-miR-432-5p, hsa-miR-7155-3p, hsa-miR-1306-5p, hsa-miR-378a-5p, hsa-miR-421, hsa-miR-302f, hsa-miR-30e-5p, hsa-miR-376c-3p, hsa-miR-3133, hsa-miR-181b-5p, hsa-miR-572, hsa-miR-101-3p,
hsa-miR-4747-3p, hsa-miR-203a-3p, hsa-miR-26a-5p, hsa-miR-7160-5p, hsa-miR-7151-3p, hsa-miR-485-5p, hsa-miR-3144-3p, hsa-miR-1910-3p, hsa-miR-4478, hsa-miR-6511a-5p, hsa-miR-19b-3p, hsa-miR-6808-5p, hsa-miR-30c-5p, hsa-miR-6771-5p, hsa-miR-4262, hsa-miR-6884-5p, hsa-miR-3136-3p, hsa-miR-665, hsa-miR-1279, hsa-miR-4722-5p, hsa-miR-186-3p, hsa-miR-374a-5p, hsa-miR-4649-3p, hsa-miR-5007-3p, hsa-miR-543,
hsa-miR-30d-5p, hsa-miR-218-5p, hsa-miR-18a-3p, hsa-miR-18b-5p, hsa-miR-6840-3p, hsa-miR-1827, hsa-miR-6746-5p, hsa-miR-100-5p, hsa-miR-650, hsa-miR-219b-3p, hsa-miR-3612, hsa-miR-30a-5p, hsa-miR-4537, hsa-miR-4735-3p, hsa-miR-3929, hsa-miR-4695-5p, hsa-miR-223-3p, hsa-miR-6504-3p, hsa-miR-377-3p, hsa-miR-181d-5p, hsa-miR-4768-3p, hsa-miR-101-5p
